Gene set: 15171711-Table5
Species: Homo sapiens
Database: Harmonizome dataset GeneSigDB Published Gene Signatures
Study: PMID:15171711
Link: http://genesigdb.org/genesigdb/signaturedetail.jsp?signatureId=15171711-Table5
Set type: PubMedID
Association: gene-PubMedID associations by PubMedID of publication reporting gene signature
Measurement: association by data aggregation

Genes (57):
- ABCE1 (ATP binding cassette subfamily E member 1)
- ABCG1 (ATP binding cassette subfamily G member 1)
- ACLY (ATP citrate lyase)
- ACTG1 (actin gamma 1)
- ACTN1 (actinin alpha 1)
- ADCY3 (adenylate cyclase 3)
- ATP2A3 (ATPase sarcoplasmic/endoplasmic reticulum Ca2+ transporting 3)
- ATP5MC3 (ATP synthase membrane subunit c locus 3)
- ATP5MG (ATP synthase membrane subunit g)
- BAG1 (BAG cochaperone 1)
- CCNG2 (cyclin G2)
- CCT3 (chaperonin containing TCP1 subunit 3)
- CEACAM6 (CEA cell adhesion molecule 6)
- CITED2 (Cbp/p300 interacting transactivator with ED-rich tail 2)
- COPA (coat protein complex I subunit alpha)
- CPT2 (carnitine palmitoyltransferase 2)
- DNTTIP2 (deoxynucleotidyltransferase terminal interacting protein 2)
- DTYMK (deoxythymidylate kinase)
- DUT (deoxyuridine triphosphatase)
- EIF2S1 (eukaryotic translation initiation factor 2 subunit alpha)
- EIF4A1 (eukaryotic translation initiation factor 4A1)
- FKBP5 (FKBP prolyl isomerase 5)
- GOT2 (glutamic-oxaloacetic transaminase 2)
- GTF3A (general transcription factor IIIA)
- IGFBP4 (insulin like growth factor binding protein 4)
- IGFBP5 (insulin like growth factor binding protein 5)
- LTF (lactotransferrin)
- MESD (mesoderm development LRP chaperone)
- MRPL3 (mitochondrial ribosomal protein L3)
- MTM1 (myotubularin 1)
- MUC1 (mucin 1, cell surface associated)
- MYB (MYB proto-oncogene, transcription factor)
- MYH11 (myosin heavy chain 11)
- PGAM1 (phosphoglycerate mutase 1)
- PGM5 (phosphoglucomutase 5)
- PKM (pyruvate kinase M1/2)
- PLEKHF2 (pleckstrin homology and FYVE domain containing 2)
- PMAIP1 (phorbol-12-myristate-13-acetate-induced protein 1)
- PSMD8 (proteasome 26S subunit, non-ATPase 8)
- PTDSS1 (phosphatidylserine synthase 1)
- RAP1A (RAP1A, member of RAS oncogene family)
- RPA3 (replication protein A3)
- SERPINA5 (serpin family A member 5)
- SERPINB6 (serpin family B member 6)
- SHMT2 (serine hydroxymethyltransferase 2)
- SLC12A2 (solute carrier family 12 member 2)
- SLC3A2 (solute carrier family 3 member 2)
- SNRPB (small nuclear ribonucleoprotein polypeptides B and B1)
- SNRPE (small nuclear ribonucleoprotein polypeptide E)
- SORD (sorbitol dehydrogenase)
- TMSB10 (thymosin beta 10)
- TPBG (trophoblast glycoprotein)
- TPI1 (triosephosphate isomerase 1)
- TSN (translin)
- TUBG1 (tubulin gamma 1)
- UNG (uracil DNA glycosylase)
- ZNF33A (zinc finger protein 33A)
